Organism: Drosophila melanogaster
Source: FlyEnrichr library GO Biological Process 2018
Set type: genes annotated to a Gene Ontology biological process

Genes (9):
Esp CG9702 CG5002 CG7912 CG6125 CG5404 CG6928 Prestin CG9717

Set: sulfate transmembrane transport (GO:1902358)
